LCS-1
Homo sapiens, Probes & Drugs

Targets (4):
- PAX8 (paired box 8): cellular pActivity 5.29
- PDLIM7 (PDZ and LIM domain 7): cellular pActivity 5.54
- RORC (RAR related orphan receptor C): biochemical pActivity 4.78
- TGR: biochemical pActivity 4.55
